Phenotype: mRNA splicing, via endonucleolytic cleavage and ligation
Species: Danio rerio
Database: ZFIN single-gene phenotypes, by affected structure or process
Description: Splicing of mRNA substrates via recognition of the folded RNA structure that brings the 5' and 3' splice sites into proximity and cleavage of the RNA at both the 3' and 5' splice sites by an endonucleolytic mechanism, followed by ligation of the exons.
Identifier: GO:0070054
Parent terms: is a RNA splicing, via endonucleolytic cleavage and ligation; is a mRNA processing
Aspect: biological process

Genes whose perturbation gives this phenotype (1):
- dhx8 (DEAH-box helicase 8): (process quality) dhx8<hg9/hg9>; y1Tg (EKW) ZDB-PUB-120315-3
